GO term: Cul4-RING E3 ubiquitin ligase complex
Species: Macaca mulatta
Database: Gene Ontology annotations
Description: A ubiquitin ligase complex in which a cullin from the Cul4 family and a RING domain protein form the catalytic core; substrate specificity is conferred by an adaptor protein.
Identifier: GO:0080008
Parent terms: is a cullin-RING ubiquitin ligase complex
Child terms with annotated genes: Cul4A-RING E3 ubiquitin ligase complex (18); Cul4B-RING E3 ubiquitin ligase complex (5)
Aspect: cellular component
Evidence codes: IBA biological aspect of ancestor; IEA electronic annotation

Genes annotated directly (1):
- TRPC4AP (transient receptor potential cation channel subfamily C member 4 associated protein): is active in, IEA

Genes annotated directly: part of, IBA (5):
DCAF12L2, DCAF4L2, DCAF4L1, WDTC1, DCAF12L1

Genes annotated directly: part of, IEA; IBA (7):
DCAF1 DCAF11 DCAF12 DCAF5 DCAF6 DCAF8 DCAF8L2

Genes annotated directly: part of, IBA; IEA (7):
- DCAF16 (DDB1 and CUL4 associated factor 16)
- DDA1 (DET1 and DDB1 associated 1)
- DCAF15 (DDB1 and CUL4 associated factor 15)
- DCAF17 (DDB1 and CUL4 associated factor 17)
- AMBRA1 (autophagy and beclin 1 regulator 1)
- DCAF10 (DDB1 and CUL4 associated factor 10)
- DCAF4 (DDB1 and CUL4 associated factor 4)

Genes annotated directly: part of, IEA (11):
CUL4A CUL4B DCAF13 DDB1 DDB2 DET1 DTL ERCC8 FBXW5 LOC698056 RBX1

Further genes annotated to more specific terms (5):
- ARIH1 (ariadne RBR E3 ubiquitin protein ligase 1)
- CDKN1B (cyclin dependent kinase inhibitor 1B)
- COP1 (COP1 E3 ubiquitin ligase)
- CRBN (cereblon)
- GLMN (glomulin, FKBP associated protein)
